GO term: cerebellum development
Species: Gallus gallus
Database: Gene Ontology annotations
Description: The process whose specific outcome is the progression of the cerebellum over time, from its formation to the mature structure. The cerebellum is the portion of the brain in the back of the head between the cerebrum and the pons. In mice, the cerebellum controls balance for walking and standing, modulates the force and range of movement and is involved in the learning of motor skills.
Identifier: GO:0021549
Parent terms: is a animal gross anatomical part developmental process; part of metencephalon development
Child terms with annotated genes: cerebellum morphogenesis (15); cerebellum maturation (1); cerebellar cortex development (21); cerebellum vasculature morphogenesis (1)
Aspect: biological process
Evidence codes: IEA electronic annotation; ISS sequence or structural similarity

Genes annotated directly (1):
- LHX1 (LIM homeobox 1): involved in, ISS

Genes annotated directly: involved in, IEA (8):
- CD3E (CD3 epsilon subunit of T-cell receptor complex)
- CEND1 (cell cycle exit and neuronal differentiation 1)
- EN1 (engrailed homeobox 1)
- FAIM2 (Fas apoptotic inhibitory molecule 2)
- LOC107049953 (semaphorin-4C-like)
- NEUROD1 (neuronal differentiation 1)
- PTF1A (pancreas specific transcription factor, 1a)
- TTBK2 (tau tubulin kinase 2)

Further genes annotated to more specific terms (18):
- AGTPBP1 (ATP/GTP binding protein 1)
- CBLN1 (cerebellin 1 precursor)
- CLP1 (cleavage and polyadenylation factor I subunit 1)
- DLL1 (delta like canonical Notch ligand 1)
- FOXP2 (forkhead box P2)
- FZD4 (frizzled class receptor 4)
- GRID2 (glutamate ionotropic receptor delta type subunit 2)
- HSPA5 (heat shock 70kDa protein 5 (glucose-regulated protein, 78kDa))
- KIF14 (kinesin family member 14)
- NAV2 (neuron navigator 2)
- NEUROD2 (neuronal differentiation 2)
- OPHN1 (oligophrenin 1)
- PROX1 (prospero homeobox 1)
- SEZ6L (seizure related 6 homolog like)
- TRNP1 (TMF1-regulated nuclear protein 1)
- UQCRQ (ubiquinol-cytochrome c reductase complex III subunit VII)
- WHRN (whirlin)
- ZNF365 (zinc finger protein 365)
